Organism: Sus scrofa
Source: Gene Ontology annotations
Aspect: biological process
Evidence codes: IBA biological aspect of ancestor; IEA electronic annotation

Genes annotated directly (4):
- CPEB3 (cytoplasmic polyadenylation element binding protein 3): involved in, IBA
- A0A8W4FMA6: involved in, IBA
- EGR1 (early growth response 1): involved in, IBA
- RGS14 (regulator of G protein signaling 14): involved in, IBA; IEA

Genes annotated directly: involved in, IEA (7):
- APOE (apolipoprotein E)
- ARC (activity regulated cytoskeleton associated protein)
- CAMK2N1 (calcium/calmodulin dependent protein kinase II inhibitor 1)
- CAMK4 (calcium/calmodulin dependent protein kinase IV)
- NFATC4 (nuclear factor of activated T cells 4)
- NPAS4 (neuronal PAS domain protein 4)
- SHANK1 (SH3 and multiple ankyrin repeat domains 1)

GO term: long-term memory
The memory process that deals with the storage, retrieval and modification of information a long time (typically weeks, months or years) after receiving that information. This type of memory is typically dependent on gene transcription regulated by second messenger activation.
Identifier: GO:0007616
Parent terms: is a memory
